Organism: Bos taurus
Source: Gene Ontology annotations
Aspect: biological process
Evidence codes: IBA biological aspect of ancestor; IEA electronic annotation; ISS sequence or structural similarity

Genes annotated directly (8):
- BCL3 (BCL3 transcription coactivator): involved in, ISS; IEA
- EIF6: involved in, ISS
- ZCCHC4 (zinc finger CCHC-type containing 4): involved in, ISS
- TENT5B (terminal nucleotidyltransferase 5B): involved in, ISS; IEA
- LARP4B (La ribonucleoprotein 4B): involved in, IBA; IEA
- PYM1 (PYM homolog 1, exon junction complex associated factor): involved in, ISS
- FXR1 (FMR1 autosomal homolog 1): involved in, IBA; IEA; ISS
- GUF1 (GTP binding elongation factor GUF1): involved in, IBA; IEA

Genes annotated directly: involved in, IEA (30):
A0AAA9RYL9 AGO2 CSDE1 CTIF EEF2 EIF2B5 EIF4A3 ERBB2 FMR1 G3MZ83 HNRNPD IL6 LARP4 LOC132342969 METTL3 METTL5 MIF4GD MTOR NAT10 NIBAN1 OGT PCIF1 PLD1 PLXNB2 RPS6KB1
THBS1 UPF3A UPF3B YTHDF1 YTHDF3

Genes annotated directly: involved in, IBA (5):
SSB G3N1F5 RPL5 G3MYE2 FXR2

Further genes annotated to more specific terms (39):
BOLL, C1QBP, CNBP, COA3, DHX29, DHX36, DHX9, DNAJC3, EIF2B1, EIF2B3, EIF2B4, EIF4G1, FASTKD3, GH1, HABP4, JMJD4, LARP1, MPV17L2, NFAT5, NGRN, PABPC1, PIWIL2, PKM, PKP1, PPP1R15A,
PRRC2A, RMND1, RPS6KB2, RPUSD3, RPUSD4, SH3BGRL, SLC6A6, SMYD5, SYNCRIP, TACO1, TRUB2, UHMK1, UQCC2, YTHDF2

GO term: positive regulation of translation
Any process that activates or increases the frequency, rate or extent of the chemical reactions and pathways resulting in the formation of proteins by the translation of mRNA or circRNA.
Identifier: GO:0045727
Synonyms: positive regulation of protein anabolism; positive regulation of protein biosynthesis; positive regulation of protein biosynthetic process; positive regulation of protein formation; positive regulation of protein synthesis; up regulation of protein biosynthetic process
Parent terms: is a regulation of translation; is a positive regulation of gene expression; is a positive regulation of protein metabolic process
Regulates: positively regulates translation
Child terms with annotated genes: positive regulation of translation in response to stress (2); positive regulation of translational elongation (1); positive regulation of translational termination (1); positive regulation of translational initiation (20); positive regulation of mitochondrial translation (13); positive regulation of cytoplasmic translation (11)
